# TG(22:5(4Z,7Z,10Z,13Z,16Z)/20:3(5Z,8Z,11Z)/18:3(9Z,12Z,15Z))

Organism: Homo sapiens
Source: Harmonizome dataset HMDB Metabolites of Enzymes
Set type: metabolite
Association: protein-metabolite associations by manual literature curation
Measurement: association by literature curation

Genes (34):
APOE, P4HB, APOA5, DGAT1, MGLL, CEL, MOGAT2, PLB1, APOC3, MOGAT1, PNLIPRP2, LPL, CETP, PNPLA3, PNPLA4, PNLIPRP1, CPT1B, CPT1A, CPT2, APOB, CES1, APOA1, CD36, SLC27A1, LIPA,
PNLIP, DGAT2, MOGAT3, LIPE, APOA4, MTTP, LIPF, LIPC, LIPG

Link: http://www.hmdb.ca/metabolites/HMDB55006
